Organism: Xenopus tropicalis
Source: Gene Ontology annotations
Aspect: biological process
Evidence codes: IBA biological aspect of ancestor

Genes annotated directly: involved in, IBA (4):
- LOC100494295 (cholinesterase)
- bchel (butyrylcholinesterase like)
- bche (butyrylcholinesterase)
- ache (acetylcholinesterase (Cartwright blood group))

GO term: acetylcholine catabolic process
The chemical reactions and pathways resulting in the breakdown of acetylcholine, the acetic acid ester of the organic base choline.
Identifier: GO:0006581
Synonyms: acetylcholine breakdown; acetylcholine catabolism; acetylcholine degradation
Parent terms: is a acetylcholine metabolic process; is a catabolic process
